# NAD+ biosynthetic process

Organism: Candida parapsilosis CDC317
Source: Gene Ontology annotations
Aspect: biological process
Evidence codes: IEA electronic annotation

The chemical reactions and pathways resulting in the formation of nicotinamide adenine dinucleotide (NAD+), a coenzyme that interconverts with its reduced form, NADH, in many redox and catabolic reactions. NAD+ is derived from various sources including vitamin B3.

Genes annotated directly: acts upstream of or within, IEA (4):
- NPT1 (nicotinate phosphoribosyltransferase)
- CPAR2_207220 (kynureninase)
- CPAR2_208360 (nicotinate-nucleotide diphosphorylase (carboxylating))
- CPAR2_202640 (nicotinamide-nucleotide adenylyltransferase)

Identifier: GO:0009435
Synonyms: NAD (oxidized) biosynthesis; NAD (oxidized) biosynthetic process; NAD (reduced) biosynthesis; NAD (reduced) biosynthetic process; NAD anabolism; NAD biosynthesis
Parent terms: is a purine nucleotide biosynthetic process; is a nicotinamide nucleotide biosynthetic process; is a NAD+ metabolic process
